Organism: Homo sapiens
Source: PTMsigDB
Category: kinase substrate sites from in vitro kinase-to-phosphosite screens

Substrates and sites (129):
- YBX1 (Y-box binding protein 1): S167
- MAPK1IP1L (mitogen-activated protein kinase 1 interacting protein 1 like): S15
- LASP1 (LIM and SH3 protein 1): T104
- ATXN2L (ataxin 2 like): S111
- HNRNPUL1 (heterogeneous nuclear ribonucleoprotein U like 1): S398
- CCNA2 (cyclin A2): T24
- PCM1 (pericentriolar material 1): S69
- HSP90B1 (heat shock protein 90 beta family member 1): S552
- DBNL (drebrin like): S232
- NEK9 (NIMA related kinase 9): S29
- LIG1 (DNA ligase 1): S21; S46
- PDIA6 (protein disulfide isomerase family A member 6): S245
- TUBB4B (tubulin beta 4B class IVb): T55
- GORASP2 (golgi reassembly stacking protein 2): S383
- KPNA2 (karyopherin subunit alpha 2): S62
- PALLD (palladin, cytoskeletal associated protein): S484
- AHCTF1 (AT-hook containing transcription factor 1): S1283
- STIP1 (stress induced phosphoprotein 1): S481
- DUT (deoxyuridine triphosphatase): S99
- FSCN1 (fascin actin-bundling protein 1): S127
- BOLA1 (bolA family member 1): S81
- GATAD2B (GATA zinc finger domain containing 2B): S122; S135
- CLASRP (CLK4 associating serine/arginine rich protein): S501
- PABIR2 (PABIR family member 2): S115; S119
- RAMAC (RNA guanine-7 methyltransferase activating subunit): S36
- PABIR1 (PP2A Aalpha (PPP2R1A) and B55A (PPP2R2A) interacting phosphatase regulator 1): S143; S147
- CTTN (cortactin): S417
- DNPH1 (2'-deoxynucleoside 5'-phosphate N-hydrolase 1): S169
- SLC3A2 (solute carrier family 3 member 2): S296
- CNOT12 (CCR4-NOT transcription complex subunit 12): S601
- KPNB1 (karyopherin subunit beta 1): S12
- ZC3HC1 (zinc finger C3HC-type containing 1): S335; S344
- PTPN2 (protein tyrosine phosphatase non-receptor type 2): S304
- CCDC86 (coiled-coil domain containing 86): S91; S102; S113
- TUBB (tubulin beta class I): T55
- OXCT1 (3-oxoacid CoA-transferase 1): S170
- PHF6 (PHD finger protein 6): S120; S121
- STRN3 (striatin 3): S229
- SRRM2 (serine/arginine repetitive matrix 2): S2694; S1320; S1329
- LIMCH1 (LIM and calponin homology domains 1): S908
- RPL12 (ribosomal protein L12): S165
- RPLP2 (ribosomal protein lateral stalk subunit P2): S17
- MPZL1 (myelin protein zero like 1): S86
- KHDRBS1 (KH RNA binding domain containing, signal transduction associated 1): S35; T33
- TRIP12 (thyroid hormone receptor interactor 12): S721
- CAPZB (capping actin protein of muscle Z-line subunit beta): S207
- H1-4 (H1.4 linker histone, cluster member): T18
- ANKRD17 (ankyrin repeat domain 17): S1794
- ZC3H18 (zinc finger CCCH-type containing 18): S613
- TNS3 (tensin 3): S660
- PYM1 (PYM1 exon junction complex associated factor): S6
- UBR4 (ubiquitin protein ligase E3 component n-recognin 4): S178; S181
- DYNC1LI1 (dynein cytoplasmic 1 light intermediate chain 1): S207
- CAMSAP2 (calmodulin regulated spectrin associated protein family member 2): S1292
- VIRMA (vir like m6A methyltransferase associated): S1578; S1579
- KPNA6 (karyopherin subunit alpha 6): S6
- PPP4R2 (protein phosphatase 4 regulatory subunit 2): S169
- PSMF1 (proteasome inhibitor subunit 1): S152; S153
- NPM1 (nucleophosmin 1): S70
- NUP153 (nucleoporin 153): S209
- PPA1 (inorganic pyrophosphatase 1): S250
- AKAP13 (A-kinase anchoring protein 13): S345
- RAB3GAP2 (RAB3 GTPase activating non-catalytic protein subunit 2): S450
- JPT2 (Jupiter microtubule associated homolog 2): S97
- MRPL14 (mitochondrial ribosomal protein L14): S49
- PDZD8 (PDZ domain containing 8): S989
- CALD1 (caldesmon 1): T469
- SCFD1 (sec1 family domain containing 1): S211
- NOP58 (NOP58 ribonucleoprotein): S514; T438
- FAM120A (family with sequence similarity 120 member A): T945
- SVIL (supervillin): S494
- CIC (capicua transcriptional repressor): S1409
- MYBBP1A (MYB binding protein 1a): S1163
- GIGYF2 (GRB10 interacting GYF protein 2): S189
- EPRS1 (glutamyl-prolyl-tRNA synthetase 1): T898
- UCHL3 (ubiquitin C-terminal hydrolase L3): S130
- ARHGEF18 (Rho/Rac guanine nucleotide exchange factor 18): S575
- BAIAP2L1 (BAR/IMD domain containing adaptor protein 2 like 1): S261
- Q9H3K6: T76
- NIPBL (NIPBL cohesin loading factor): S350
- SIPA1L3 (signal induced proliferation associated 1 like 3): S158
- PPID (peptidylprolyl isomerase D): S5
- CDK12 (cyclin dependent kinase 12): S249
- PPP1R35 (protein phosphatase 1 regulatory subunit 35): S47; S52
- PFKM (phosphofructokinase, muscle): S636
- GPHN (gephyrin): S194
- NOP14 (NOP14 nucleolar protein): S96
- THOC5 (THO complex subunit 5): S314
- GTF2I (general transcription factor IIi): S210
- DYNC1LI2 (dynein cytoplasmic 1 light intermediate chain 2): S117
- DDX39A (DExD-box helicase 39A): S25
- PHC2 (polyhomeotic homolog 2): S166
- MLF2 (myeloid leukemia factor 2): S238
- SCRIB (scribble planar cell polarity protein): S1448
- APC (APC regulator of Wnt signaling pathway): S999
- RRM1 (ribonucleotide reductase catalytic subunit M1): S559
- NOP2 (NOP2 nucleolar protein): S782; S728; T780; T772
- TRIOBP (TRIO and F-actin binding protein): S183
- RPL26 (ribosomal protein L26): S9
- POLR1G (RNA polymerase I subunit G): S285
- HSP90AA1 (heat shock protein 90 alpha family class A member 1): T109
- KNOP1 (lysine rich nucleolar protein 1): S42
- SEC16A (SEC16 homolog A, endoplasmic reticulum export factor): S1905
- WDR44 (WD repeat domain 44): S27
- NFIC (nuclear factor I C): S290
- AFAP1 (actin filament associated protein 1): S264
- TST (thiosulfate sulfurtransferase): S38
- HNRNPK (heterogeneous nuclear ribonucleoprotein K): S260
- BBLN (bublin coiled coil protein): S82
- CDK13 (cyclin dependent kinase 13): S383; S385
- DCTPP1 (dCTP pyrophosphatase 1): S85
- RTN4 (reticulon 4): S15
- BAG6 (BAG cochaperone 6): S1147
- YAP1 (Yes1 associated transcriptional regulator): S251
- TTC38 (tetratricopeptide repeat domain 38): S5
- SF1 (splicing factor 1): T8
- LARS1 (leucyl-tRNA synthetase 1): S396
- NUCKS1 (nuclear casein kinase and cyclin dependent kinase substrate 1): S214
- LRRFIP1 (LRR binding FLII interacting protein 1): S16
- FLNA (filamin A): S1533
- ZRANB2 (zinc finger RANBP2-type containing 2): S307
- DCTN2 (dynactin subunit 2): T198
- ACIN1 (apoptotic chromatin condensation inducer 1): T254
- BOD1L1 (biorientation of chromosomes in cell division 1 like 1): S2905
- TLN1 (talin 1): S423
- ABCF1 (ATP binding cassette subfamily F member 1): S22
- MARCKS (myristoylated alanine rich protein kinase C substrate): S81; S26; S27
- AHNAK (AHNAK nucleoprotein): S41
- NUMA1 (nuclear mitotic apparatus protein 1): T2000

Kinase: CDK2-CCNA2
